# nuclear cap binding complex

Organism: Xenopus laevis
Source: Gene Ontology annotations
Aspect: cellular component
Evidence codes: IEA electronic annotation; ISS sequence or structural similarity

A conserved heterodimeric protein complex that binds to the 5' terminal cap structure m7G(5')ppp(5')N of nascent eukaryotic RNA polymerase II transcripts such as pre-mRNA and U snRNA. The consists of proteins known as CBP20 and CBP80, binds to cap structures in the nucleus, and is involved in pre-mRNA splicing, 3'-end formation, and RNA nuclear export.

Genes annotated directly (3):
- ncbp2.L (nuclear cap binding protein subunit 2 L homeolog): part of, IEA; ISS
- ncbp1.S (nuclear cap binding protein subunit 1 S homeolog): part of, IEA
- ncbp1.L (nuclear cap binding protein subunit 1 L homeolog): part of, IEA

Identifier: GO:0005846
Synonyms: nuclear CBC
Parent terms: is a RNA cap binding complex
